GO term: proline-tRNA ligase activity
Species: Candida parapsilosis CDC317
Database: Gene Ontology annotations
Description: Catalysis of the reaction: ATP + L-proline + tRNA(Pro) = AMP + diphosphate + L-prolyl-tRNA(Pro).
Identifier: GO:0004827
Synonyms: prolyl-tRNA synthetase activity
Parent terms: is a aminoacyl-tRNA ligase activity
Aspect: molecular function
Evidence codes: IEA electronic annotation

Genes annotated directly (2):
- CPAR2_803080 (uncharacterized protein): enables, IEA
- CPAR2_802990 (uncharacterized protein): enables, IEA
